microRNA set: RP5-837M10.4
Species: Homo sapiens
Database: miEAA, NPInter mature

microRNAs (13):
- hsa-miR-106a-3p
- hsa-miR-106b-3p
- hsa-miR-125a-3p
- hsa-miR-134-5p
- hsa-miR-20b-3p
- hsa-miR-3118
- hsa-miR-330-3p
- hsa-miR-331-3p
- hsa-miR-485-3p
- hsa-miR-495-3p
- hsa-miR-5688
- hsa-miR-6835-3p
- hsa-miR-6884-5p
